Organism: Homo sapiens
Source: miEAA, NPInter mature

microRNAs (15):
- hsa-miR-762
- hsa-miR-216b-5p
- hsa-miR-455-3p
- hsa-miR-1236-3p
- hsa-miR-331-3p
- hsa-miR-1285-3p
- hsa-miR-4322
- hsa-miR-205-3p
- hsa-miR-4296
- hsa-miR-4317
- hsa-miR-612
- hsa-miR-1226-3p
- hsa-miR-4283
- hsa-miR-3151-5p
- hsa-miR-4265

microRNA set: FUT11
